# aminophospholipid transmembrane transporter activity

Organism: Homo sapiens
Source: miEAA, miRPathDB GO Molecular function mature

microRNAs (5):
hsa-miR-181a-5p, hsa-miR-181b-5p, hsa-miR-181c-5p, hsa-miR-181d-5p, hsa-miR-548l
